GO term: siRNA-independent facultative heterochromatin formation
Species: Candida albicans SC5314
Database: Gene Ontology annotations
Description: The formation of facultative heterochromatin into a heterochromatin domain, enriched in histone H3 methylated on lysine 9 (H3K9me), by a process independent of small interfering RNAs.
Identifier: GO:1902794
Synonyms: heterochromatin island assembly; heterochromatin island formation; siRNA-independent facultative heterochromatin assembly
Parent terms: is a facultative heterochromatin formation
Aspect: biological process
Evidence codes: IEA electronic annotation

Genes annotated directly (1):
- RRP6 (exosome nuclease subunit): acts upstream of or within, IEA
